# ANTIDEPRESSANT AGENT

Organism: Homo sapiens
Source: Harmonizome dataset DGIdb Drug Targets 2026
Set type: drug
Association: protein-drug associations by data aggregation and curation
Measurement: association by data aggregation

Genes (50):
ACSS3, CTNNA3, CUX1, PON2, RAPGEF5, CHL1, PARP11, MTRF1L, ERICH3, METTL21A, NBEA, SLC22A3, RPP30, ADCY9, FHIT, AANAT, GRIK4, CRH, GAL, RGS17, TGFBR3, GDNF, GABBR1, TPH2, CACNA1A,
GNRH1, CAMK2G, GCG, TG, CRHR1, CYP2E1, SERPINE1, NOS2, APOE, GRIA3, PLG, MAOB, MAOA, GRM1, IL1B, NOS1, PRL, HTR7, CXCL8, GABRP, BDNF, GABRA6, NR3C1, ADRB2, CYP1A2

Link: https://dgidb.org/results?searchType=drug&searchTerms=ANTIDEPRESSANT AGENT
